GO term: oxidoreductase activity, acting on the CH-OH group of donors, NAD or NADP as acceptor
Species: Drosophila melanogaster
Database: Gene Ontology annotations
Description: Catalysis of an oxidation-reduction (redox) reaction in which a CH-OH group acts as a hydrogen or electron donor and reduces NAD+ or NADP.
Identifier: GO:0016616
Parent terms: is a oxidoreductase activity, acting on CH-OH group of donors
Child terms with annotated genes: acylglycerone-phosphate reductase (NADP+) activity (1); (3S)-3-hydroxyacyl-CoA dehydrogenase (NAD+) activity (2); 3-hydroxybutyrate dehydrogenase activity (1); IMP dehydrogenase activity (1); UDP-glucose 6-dehydrogenase activity (1); 3-oxoacyl-[acyl-carrier-protein] reductase (NADPH) activity (4); glucose-6-phosphate dehydrogenase activity (1); hydroxymethylglutaryl-CoA reductase (NADPH) activity (1); isocitrate dehydrogenase [NAD(P)+] activity (4); malate dehydrogenase (decarboxylating) (NAD+) activity (1); malate dehydrogenase (decarboxylating) (NADP+) activity (5); phosphogluconate dehydrogenase (decarboxylating) activity (1); phosphoglycerate dehydrogenase activity (1); sepiapterin reductase (NADP+) activity (2); 3-hydroxyisobutyrate dehydrogenase activity (1); L-threonine 3-dehydrogenase activity (1); L-galactose dehydrogenase activity (3); hydroxypyruvate reductase [NAD(P)H] activity (4); alcohol dehydrogenase [NAD(P)+] activity (37); L-malate dehydrogenase (NAD+) activity (4); steroid dehydrogenase activity, acting on the CH-OH group of donors, NAD or NADP as acceptor (13); prostaglandin H2 endoperoxidase reductase activity (1); D-xylulose reductase activity (1); 3-hydroxy-2-methylbutyryl-CoA dehydrogenase activity (1); 3-dehydrosphinganine reductase activity (1); allyl-alcohol dehydrogenase activity (1); aryl-alcohol dehydrogenase (NADP+) activity (1); D-threo-aldose 1-dehydrogenase activity (5); D-xylose 1-dehydrogenase (NADP+) activity (3); galactose 1-dehydrogenase (NADP+) activity (3); glucose 1-dehydrogenase [NAD(P)+] activity (3); L-glucuronate reductase activity (1); glycerol-3-phosphate dehydrogenase [NAD(P)+] activity (3); glycerol dehydrogenase (NADP+) activity (1); L-xylulose reductase (NADPH) activity (1); L-gulonate 3-dehydrogenase activity (2); ribose 1-dehydrogenase (NADP+) activity (3); GDP-L-fucose synthase activity (1); S-(hydroxymethyl)glutathione dehydrogenase [NAD(P)+] activity (1); S-nitrosoglutathione reductase (NADH) activity (1); L-2-hydroxycarboxylate dehydrogenase (NAD+) activity (2); glyoxylate reductase activity (4); (3R)-3-hydroxyacyl-CoA dehydrogenase (NAD+) activity (1); very-long-chain 3-oxoacyl-CoA reductase activity (5); cardiolipin dehydrogenase (NAD+) activity (1)
Aspect: molecular function
Evidence codes: IBA biological aspect of ancestor; IDA direct assay; IEA electronic annotation; ISS sequence or structural similarity

Genes annotated directly (4):
- CG31937 (uncharacterized protein): enables, ISS
- CG7724 (uncharacterized protein): enables, IEA; IBA
- CG10863 (uncharacterized protein): enables, IDA PMID:16813561
- CG3603 (uncharacterized protein): enables, IBA; IEA

Genes annotated directly: enables, IBA (10):
- Ldsdh1 (Lipid droplet subset dehydrogenase 1)
- CG17121 (uncharacterized protein)
- CG13833 (uncharacterized protein)
- CG9265 (uncharacterized protein)
- CG15629 (uncharacterized protein)
- firl (firelighter)
- Pdh (Photoreceptor dehydrogenase)
- CG4842 (uncharacterized protein)
- Fbp2 (Fat body protein 2)
- CG18814 (uncharacterized protein)

Genes annotated directly: enables, IEA (44):
- CG31673 (uncharacterized protein)
- CG31674 (uncharacterized protein)
- Had1 (beta Hydroxy acid dehydrogenase 1)
- Menl-1 (Malic enzyme like-1)
- sgl (sugarless)
- Men (Malic enzyme)
- Sodh1 (Sorbitol dehydrogenase 1)
- CG9360 (uncharacterized protein)
- CG3301 (uncharacterized protein)
- Gpdh1 (Glycerol-3-phosphate dehydrogenase 1)
- Men-b (Malic enzyme b)
- Gpdh3 (Glycerol-3-phosphate dehydrogenase 3)
- Had2 (beta Hydroxy acid dehydrogenase 2)
- CG13334 (uncharacterized protein)
- CG10749 (uncharacterized protein)
- Mdh2 (Malate dehydrogenase 2)
- Mdh1 (Malate dehydrogenase 1)
- Menl-2 (Malic enzyme like-2)
- CG9150 (uncharacterized protein)
- CG40486 (uncharacterized protein)
- Sodh2 (Sorbitol dehydrogenase 2)
- Hmgcr (HMG Coenzyme A reductase)
- Mtpalpha (Mitochondrial trifunctional protein alpha subunit)
- Ldh (Lactate dehydrogenase)
- CG8757 (uncharacterized protein)
- Idh (Isocitrate dehydrogenase)
- Gpdh2 (Glycerol-3-phosphate dehydrogenase 2)
- CG4836 (uncharacterized protein)
- CG12116 (uncharacterized protein)
- CG32026 (uncharacterized protein)
- Mfe2 (peroxisomal Multifunctional enzyme type 2)
- CG9331 (uncharacterized protein)
- CG10962 (uncharacterized protein)
- CG10748 (uncharacterized protein)
- CG7848 (uncharacterized protein)
- CG1236 (uncharacterized protein)
- rdhB (retinol dehydrogenase B)
- CG6287 (uncharacterized protein)
- CG7322 (uncharacterized protein)
- Idh3a (Isocitrate dehydrogenase 3a)
- Antdh (Antennal dehydrogenase)
- Fdh (Formaldehyde dehydrogenase)
- CtBP (C-terminal Binding Protein)
- CG40485 (uncharacterized protein)

Further genes annotated to more specific terms (52):
- CG2065 (uncharacterized protein)
- Adh (Alcohol dehydrogenase)
- CG15093 (uncharacterized protein)
- Dhrs4 (Dehydrogenase/reductase 4)
- ras (raspberry)
- Sptr (Sepiapterin reductase)
- CG13280 (uncharacterized protein)
- naz (nazgul)
- spidey (spidey)
- CG3699 (uncharacterized protein)
- CG31549 (uncharacterized protein)
- CG12171 (uncharacterized protein)
- CG12766 (uncharacterized protein)
- CG7601 (uncharacterized protein)
- Rdh1 (Retinol dehydrogenase 1)
- CG9436 (uncharacterized protein)
- CG31546 (uncharacterized protein)
- CG10638 (uncharacterized protein)
- Pgd (Phosphogluconate dehydrogenase)
- CG6012 (uncharacterized protein)
- sni (sniffer)
- CG31548 (uncharacterized protein)
- CG31809 (uncharacterized protein)
- Hk (Hyperkinetic)
- Tdh (L-threonine dehydrogenase)
- FASN3 (Fatty acid synthase 3)
- CG18547 (uncharacterized protein)
- sro (shroud)
- CG31810 (uncharacterized protein)
- CG12224 (uncharacterized protein)
- scu (scully)
- CG3483 (uncharacterized protein)
- CG3609 (uncharacterized protein)
- CG7675 (uncharacterized protein)
- FASN2 (Fatty acid synthase 2)
- CG13284 (uncharacterized protein)
- Kdsr (3-ketodihydrosphingosine reductase)
- CG3842 (uncharacterized protein)
- Drat (Death resistor Adh domain containing target)
- Zw (Zwischenferment)
- FASN1 (Fatty acid synthase 1)
- CG2070 (uncharacterized protein)
- Akr1B (Aldo-keto reductase 1B)
- CG30495 (uncharacterized protein)
- T3dh (Type III alcohol dehydrogenase)
- CG6083 (uncharacterized protein)
- Gmer (GDP-4-keto-6-deoxy-D-mannose 3,5-epimerase/4-reductase)
- CG30491 (uncharacterized protein)
- CG2767 (uncharacterized protein)
- CG8888 (uncharacterized protein)
- CG3397 (uncharacterized protein)
- CG3597 (uncharacterized protein)
